Gene set: hsa-miR-628-3p
Species: Homo sapiens
Database: Harmonizome dataset TargetScan Predicted Nonconserved microRNA Targets
Link: http://www.targetscan.org/cgi-bin/targetscan/vert_70/targetscan.cgi?mirg=hsa-miR-628-3p
Set type: microRNA
Association: target gene-microRNA associations predicted using nonconserved miRNA seed sequences
Measurement: association by computational motif search

Genes (201):
HSPBAP1, MRPS31, SMC6, CCDC73, ELF1, MLLT3, MAMDC2, XPC, RCN1, BTK, ALKAL1, ZNF606, SH2D1B, PDCL, EFCAB13, ZNF300, ABCE1, RIC1, ALG10B, PCDH9, ZNF197, TFAP2A, ALG13, LINGO2, IL7,
RPL28, SCARF1, POLK, LAMP2, PAIP1, DELEC1, PPP2R1B, VTA1, DCAF8L1, TPK1, NUP133, MED23, ZBTB11, EXOC2, CMTR2, DERA, SINHCAF, MS4A6A, ZC3H6, CHRAC1, OSGIN2, LRIT3, LOC100130705, SHOX, ZNF557,
KLHL14, SENP7, OPRM1, ABCA13, PIGX, RBBP9, RAB13, PCDHB9, CNKSR2, KRT10-AS1, HOXD1, MLF1, PPP3CA, PARD6B, UBR5, CFAP210, SH3YL1, CNTD1, TIMM8A, LMBRD2, CASP3, OXR1, PARP9, TMEM245, BAG2,
TBC1D23, ZNF680, PPBP, ZNF785, NPC1, DYNC1I1, PCGF6, EPHA10, C5orf34, ELOVL4, STK4, PM20D1, PTX3, CC2D2B, HLF, DROSHA, MID1IP1, FBXO28, RPL7L1, ZNF449, PRR16, CDK1, KLHL28, GORAB, KLHL32,
ZNF501, VWA5B1, RSPH3, ACTN2, KLK7, MAPK6, HHIP, BPTF, ARGFX, KLHL27, ZNF623, SLC22A10, CXCR6, COL6A1, SGPP1, SUPT3H, GJB7, SYT14, ZNF737, TUT4, MAP3K7CL, ZNF721, ZNF708, SLC38A9, STK17B,
ZNF674, AFF3, LINC02872, PRKCA, HDX, MIS18BP1, PCDH11X, PCDH11Y, ZFP62, NSL1, GABRG2, EDEM3, ZNF567, TMEM87B, CIRBP, TLK1, COX17, VNN1, GOLGA1, BPNT2, UCKL1, CPED1, POGLUT1, TRIM23, MRRF,
BANK1, PRG4, MBNL3, PACRGL, CR1, SLC1A7, EPHA7, FAM133B, CCDC89, WASHC5, NEFL, SLC71A2, ARSJ, ADD3, GPR65, SLC30A8, KLHL42, EIF5A2, RNF170, SEPSECS, NEUROD4, NBPF15, PIP5K1B, GPM6A, MINDY3,
NBPF11, DSC2, RNF38, WDR33, GLYAT, TMEM131L, CBX3, SLC45A2, MSRB3, RCCD1, VPS13C, PDS5A, RNF41, LYPD3, FBXL13, CAMK2N1, STARD4, MOB3B, ARHGEF39, MSR1, STAM, UBAP2, YAF2, ZNF382, ARMCX3,
ZMYM1
